Organism: Homo sapiens
Source: Harmonizome dataset Hub Proteins Protein-Protein Interactions
Set type: hub protein
Association: protein-hub protein associations from aggregated protein-protein interaction data
Measurement: association by data aggregation

Genes (46):
AAT2, ACSL5, ACTR6, AHSA2P, ATP6V1F, ATP6V1H, BLZF1, CAP2, CD248, CD40LG, CLPB, CNOT1, DDX19B, DNAJB1, DNM1, FMO1, GAD1, GCN1, GET3, GPD2, HAGH, IDI1, ISYNA1, LSP1, MOGS,
MYO5A, NABP1, NR4A2, PFDN1, PGM2, RAB1A, RNASE1, RNR2, RNR3, RNR4, RO60, RPL13, RTN2, SDHD, SLA2, SPSB1, STIP1, TAL1, TFF2, TRIM21, TRPC4

Gene set: RNR1
RNA, ribosomal cluster 1. The genes encoding the rRNA components of the ribosome are organized as tandem rDNA repeating units, designated RNR1 through RNR5, in the p12 region of chromosomes 13, 14, 15, 21 and 22. Each rDNA unit encodes a 45S rRNA which serves as the precursor for an 18S, 5.8S and 28S rRNA. The number of rDNA repeating units varies between individuals and from chromosome to chromosome, although usually 30 to 40 repeats are found on each chromosome. This ribosomal repeating unit located on chromosome 13 is not currently annotated on the reference genome. [provided by RefSeq, Mar 2009] (NCBI Entrez Gene Database, 6052)
Link: http://www.ncbi.nlm.nih.gov/gene/4549
